prostatitis
Homo sapiens, Alliance of Genome Resources disease annotations

Infiltration of inflammatory cells into the parenchyma of PROSTATE. The subtypes are classified by their varied laboratory analysis, clinical presentation and response to treatment.

Identifier: DOID:14654
Synonyms: acute bacterial prostatitis; Asymptomatic Inflammatory Prostatitis; Chronic Bacterial Prostatitis; chronic prostatitis with chronic pelvic pain syndrome
Parent terms: is a prostate disease
Evidence codes: IEA electronic annotation; IEP expression pattern; IMP mutant phenotype

Associated genes (15):
- PTGS2 (prostaglandin-endoperoxide synthase 2): marker via orthology, IEA based on Ptgs2 (Rno)
- NQO1 (NAD(P)H quinone dehydrogenase 1): marker via orthology, IEA based on Nqo1 (Rno)
- CXCL3 (C-X-C motif chemokine ligand 3): marker via orthology, IEA based on Cxcl1 (Rno)
- BAMBI (BMP and activin membrane bound inhibitor): marker, IEP PMID:27243216
- CXCL1 (C-X-C motif chemokine ligand 1): marker via orthology, IEA based on Cxcl1 (Rno)
- CXCL5 (C-X-C motif chemokine ligand 5): marker via orthology, IEA based on Cxcl6 (Rno)
- CYP19A1 (cytochrome P450 family 19 subfamily A member 1): implicated, IMP PMID:19700748
- DNMT3B (DNA methyltransferase 3 beta): marker via orthology, IEA based on Dnmt3b (Rno)
- CXCL2 (C-X-C motif chemokine ligand 2): marker via orthology, IEA based on Cxcl1 (Rno)
- CCL11 (C-C motif chemokine ligand 11): marker via orthology, IEA based on Ccl11 (Rno)
- SMAD4 (SMAD family member 4): marker via orthology, IEA based on Smad4 (Rno)
- CCL13 (C-C motif chemokine ligand 13): marker via orthology, IEA based on Ccl11 (Rno)
- CXCL6 (C-X-C motif chemokine ligand 6): marker via orthology, IEA based on Cxcl6 (Rno)
- DNMT3A (DNA methyltransferase 3 alpha): marker via orthology, IEA based on Dnmt3a (Rno)
- IL10 (interleukin 10): marker via orthology, IEA based on Il10 (Rno)
